Organism: Homo sapiens
Source: miEAA, GO Annotations indirect mature

microRNAs (40):
hsa-let-7a-5p hsa-let-7b-5p hsa-let-7c-5p hsa-let-7d-5p hsa-let-7e-5p hsa-let-7f-5p hsa-let-7g-5p hsa-let-7i-5p hsa-miR-106a-3p hsa-miR-122-5p hsa-miR-1260b hsa-miR-1322 hsa-miR-137-3p hsa-miR-186-5p hsa-miR-192-5p hsa-miR-196a-5p hsa-miR-196b-5p hsa-miR-2276-3p hsa-miR-320a-3p hsa-miR-381-5p hsa-miR-4458 hsa-miR-4475 hsa-miR-4494 hsa-miR-4500 hsa-miR-4703-3p
hsa-miR-4737 hsa-miR-4742-3p hsa-miR-4742-5p hsa-miR-4772-3p hsa-miR-484 hsa-miR-499b-5p hsa-miR-510-5p hsa-miR-512-5p hsa-miR-523-3p hsa-miR-580-3p hsa-miR-615-3p hsa-miR-621 hsa-miR-628-5p hsa-miR-6892-5p hsa-miR-98-5p

microRNA set: CTP synthase activity (GO:0003883)
